Compounds and their targets, Probes & Drugs
Organism: Homo sapiens

PD190945: SCN9A (biochemical pActivity 7.0)
PD191314: SCN9A (biochemical pActivity 7.0)
PD191429: SCN9A (biochemical pActivity 7.0)
PD191432: SCN9A (biochemical pActivity 7.0)
PD190307: SCN9A (biochemical pActivity 7.0); SCN5A (biochemical pActivity 6.89)
PD189284: SCN9A (biochemical pActivity 7.01)
PD189323: SCN9A (biochemical pActivity 7.01)
PD190575: SCN9A (biochemical pActivity 7.01)
PD191218: SCN9A (biochemical pActivity 7.01)
PD191431: SCN9A (biochemical pActivity 7.01)
PD189085: SCN9A (biochemical pActivity 7.01; cellular pActivity 7.01)
PD190153: SCN9A (biochemical pActivity 7.02)
PD190813: SCN9A (biochemical pActivity 7.02)
PD190952: SCN9A (biochemical pActivity 7.02)
PD191217: SCN9A (biochemical pActivity 7.02)
PD189001: SCN9A (biochemical pActivity 7.02; cellular pActivity 7.02)
PD192359: SCN9A (biochemical pActivity 7.02; cellular pActivity 7.02)
PD189320: SCN9A (biochemical pActivity 7.03)
PD190812: SCN9A (biochemical pActivity 7.03)
PD189690: SCN9A (biochemical pActivity 7.04)
PD190811: SCN9A (biochemical pActivity 7.04)
PD191215: SCN9A (biochemical pActivity 7.04)
PD191955: SCN9A (biochemical pActivity 7.04; cellular pActivity 7.04)
PD191984: SCN9A (biochemical pActivity 7.04; cellular pActivity 7.04)
PD189679: SCN9A (biochemical pActivity 7.05)
PD190201: SCN9A (biochemical pActivity 7.05)
PD190687: SCN9A (biochemical pActivity 7.05)
PD190688: SCN9A (biochemical pActivity 7.05)
PD191084: SCN9A (biochemical pActivity 7.05)
PD191325: SCN9A (biochemical pActivity 7.05)
PD189675: SCN9A (biochemical pActivity 7.05); PPARA (biochemical pActivity 5.11; cellular pActivity 6.77); PPARG (biochemical pActivity 5.09; cellular pActivity 5.89)
PD189231: SCN9A (biochemical pActivity 7.05; cellular pActivity 7.05)
PD190102: SCN9A (biochemical pActivity 7.05; cellular pActivity 7.05)
PD190499: SCN9A (biochemical pActivity 7.05; cellular pActivity 7.05)
PD192092: SCN9A (biochemical pActivity 7.05; cellular pActivity 7.05)
PD192129: SCN9A (biochemical pActivity 7.05; cellular pActivity 7.05)
PD192180: SCN9A (biochemical pActivity 7.05; cellular pActivity 7.05)
PD191088: SCN9A (biochemical pActivity 7.05; cellular pActivity 7.05); SCN10A (biochemical pActivity 6.17; cellular pActivity 6.17)
PD189416: SCN9A (biochemical pActivity 7.06)
PD190685: SCN9A (biochemical pActivity 7.06)
